Organism: Rattus norvegicus
Source: Alliance of Genome Resources disease annotations
Evidence codes: IEA electronic annotation

Associated genes (1):
- Amtn (amelotin): implicated via orthology, IEA based on AMTN (Hsa)

Disease: amelogenesis imperfecta type 3B
An amelogenesis imperfecta type 3 that is characterized by enamel that is reduced in mineral density and is thin, chipped, and absent in places and that has material basis in heterozygous mutation in the amelotin gene.
Identifier: DOID:0080243
Synonyms: AI3B; AMTN-RELATED CONDITION
Parent terms: is a autosomal dominant disease; is a amelogenesis imperfecta type 3
